microRNA set: ZNF701
Species: Homo sapiens
Database: miEAA, miRTarBase mature

microRNAs (88):
hsa-miR-100-3p, hsa-miR-127-5p, hsa-miR-1273h-5p, hsa-miR-130a-5p, hsa-miR-142-3p, hsa-miR-142-5p, hsa-miR-1468-3p, hsa-miR-149-3p, hsa-miR-192-5p, hsa-miR-193b-5p, hsa-miR-215-5p, hsa-miR-23a-3p, hsa-miR-23b-3p, hsa-miR-23c, hsa-miR-30b-3p, hsa-miR-30c-1-3p, hsa-miR-30c-2-3p, hsa-miR-3122, hsa-miR-3136-5p, hsa-miR-3151-5p, hsa-miR-3170, hsa-miR-340-5p, hsa-miR-3680-3p, hsa-miR-3689a-3p, hsa-miR-3689b-3p,
hsa-miR-3689c, hsa-miR-383-3p, hsa-miR-3913-5p, hsa-miR-3925-3p, hsa-miR-3928-5p, hsa-miR-3929, hsa-miR-412-3p, hsa-miR-4307, hsa-miR-4439, hsa-miR-4447, hsa-miR-4472, hsa-miR-4478, hsa-miR-450a-1-3p, hsa-miR-450b-5p, hsa-miR-4513, hsa-miR-4659a-3p, hsa-miR-4659b-3p, hsa-miR-4712-5p, hsa-miR-4728-5p, hsa-miR-4768-5p, hsa-miR-485-5p, hsa-miR-491-5p, hsa-miR-507, hsa-miR-518a-5p, hsa-miR-527,
hsa-miR-548aj-5p, hsa-miR-548aw, hsa-miR-548f-5p, hsa-miR-548g-5p, hsa-miR-548x-5p, hsa-miR-557, hsa-miR-5590-3p, hsa-miR-6507-3p, hsa-miR-6513-5p, hsa-miR-6742-5p, hsa-miR-6754-3p, hsa-miR-676-5p, hsa-miR-6779-5p, hsa-miR-6780a-5p, hsa-miR-6785-5p, hsa-miR-6788-5p, hsa-miR-6796-5p, hsa-miR-6799-5p, hsa-miR-6806-3p, hsa-miR-6809-3p, hsa-miR-6833-3p, hsa-miR-6837-3p, hsa-miR-6845-3p, hsa-miR-6855-3p, hsa-miR-6855-5p,
hsa-miR-6857-3p, hsa-miR-6873-3p, hsa-miR-6875-3p, hsa-miR-6883-5p, hsa-miR-6884-5p, hsa-miR-7106-5p, hsa-miR-7159-3p, hsa-miR-766-3p, hsa-miR-770-5p, hsa-miR-7977, hsa-miR-8075, hsa-miR-887-5p, hsa-miR-943
